# acetyl-CoA carboxylase activity (GO:0003989)

Organism: Homo sapiens
Source: miEAA, GO Annotations indirect mature

microRNAs (99):
hsa-let-7b-5p hsa-miR-1207-5p hsa-miR-1250-3p hsa-miR-1255b-2-3p hsa-miR-1269a hsa-miR-1269b hsa-miR-1282 hsa-miR-1288-3p hsa-miR-1343-3p hsa-miR-142-3p hsa-miR-148b-3p hsa-miR-182-3p hsa-miR-193b-3p hsa-miR-211-3p hsa-miR-218-5p hsa-miR-219a-2-3p hsa-miR-222-3p hsa-miR-24-3p hsa-miR-3074-5p hsa-miR-3125 hsa-miR-324-3p hsa-miR-335-5p hsa-miR-339-5p hsa-miR-361-3p hsa-miR-3690
hsa-miR-378a-3p hsa-miR-378b hsa-miR-378c hsa-miR-378d hsa-miR-378e hsa-miR-378f hsa-miR-378h hsa-miR-378i hsa-miR-3916 hsa-miR-422a hsa-miR-425-5p hsa-miR-4251 hsa-miR-4252 hsa-miR-4254 hsa-miR-4261 hsa-miR-4433b-5p hsa-miR-4436b-3p hsa-miR-4496 hsa-miR-4515 hsa-miR-4632-5p hsa-miR-4636 hsa-miR-4646-3p hsa-miR-4740-5p hsa-miR-4763-3p hsa-miR-4777-5p
hsa-miR-4793-3p hsa-miR-491-3p hsa-miR-494-3p hsa-miR-5002-5p hsa-miR-5010-3p hsa-miR-508-5p hsa-miR-518d-5p hsa-miR-518e-5p hsa-miR-518f-5p hsa-miR-519a-5p hsa-miR-519b-5p hsa-miR-519c-5p hsa-miR-520c-5p hsa-miR-520g-5p hsa-miR-522-5p hsa-miR-523-5p hsa-miR-526a-5p hsa-miR-541-3p hsa-miR-544a hsa-miR-5707 hsa-miR-580-3p hsa-miR-592 hsa-miR-596 hsa-miR-597-5p hsa-miR-6076
hsa-miR-6512-3p hsa-miR-654-5p hsa-miR-6720-5p hsa-miR-6721-5p hsa-miR-6735-5p hsa-miR-6758-5p hsa-miR-6769a-5p hsa-miR-6769b-5p hsa-miR-6783-3p hsa-miR-6797-3p hsa-miR-6823-5p hsa-miR-6849-3p hsa-miR-6856-5p hsa-miR-6857-3p hsa-miR-6859-5p hsa-miR-6879-5p hsa-miR-7151-3p hsa-miR-7152-5p hsa-miR-766-3p hsa-miR-7703 hsa-miR-7843-5p hsa-miR-7845-5p hsa-miR-92a-2-5p hsa-miR-92a-3p
